# Subcortical Vascular Dementia

Organism: Homo sapiens
Source: DisGeNET, all sources
Class: Disease or Syndrome

Score 0.3 or more (1):
SDHAF1

Score below 0.1, mostly text-mined (7):
APOE, NOTCH3, ACHE, BCHE, NEFL, PGF, REN

UMLS: C0393561
